GO term: nuclear chromosome segregation
Species: Saccharomyces cerevisiae S288C
Database: Gene Ontology annotations
Description: The process in which genetic material, in the form of nuclear chromosomes, is organized into specific structures and then physically separated and apportioned to two or more sets. Nuclear chromosome segregation begins with the condensation of chromosomes, includes chromosome separation, and ends when chromosomes have completed movement to the spindle poles.
Identifier: GO:0098813
Parent terms: is a chromosome segregation
Child terms with annotated genes: sister chromatid segregation (80); meiotic chromosome segregation (61); spindle elongation (16); chromosome movement towards spindle pole (1); metaphase chromosome alignment (55)
Aspect: biological process
Evidence codes: IEA electronic annotation

Genes annotated directly (3):
- ESP1 (separase): involved in, IEA
- MPS1 (serine/threonine/tyrosine protein kinase MPS1): involved in, IEA
- RTS1 (protein phosphatase 2A regulatory subunit RTS1): involved in, IEA

Further genes annotated to more specific terms (127):
ADY3, AFT1, AMA1, AME1, ASE1, ASK1, BIK1, BIR1, BRN1, BUB1, CBF2, CDC28, CDC48, CDC5, CDC55, CDC7, CHL4, CIK1, CIN8, CSE4, CSM1, CSM2, CSM3, CSM4, CST9,
CTF19, CTF3, DAD1, DAD2, DAD3, DAD4, DAM1, DMC1, DSL1, DSN1, DUO1, DYN1, ECM11, ECO1, FIN1, GMC2, HED1, HFM1, HHT1, HHT2, HOP1, HOP2, HRR25, HSK3, IML3,
IPL1, IRC15, KAR3, KIP1, KIP3, KRE28, LRS4, MAD1, MAD3, MAM1, MCD1, MCK1, MCM16, MCM21, MCM22, MIF2, MIH1, MMS22, MND1, MND2, MPS2, MPS3, MSH5, MTW1, NBL1,
NDC80, NDJ1, NKP1, NKP2, NNF1, NSL1, NUD1, NUF2, OKP1, PDS1, PDS5, RAD50, RDH54, REC8, RED1, SCC2, SCC4, SCP160, SET1, SGO1, SGS1, SHE1, SHP1, SLI15, SMC1,
SMC2, SMC3, SMC4, SPC105, SPC110, SPC19, SPC24, SPC34, SPO11, SPO16, SPO22, SRC1, STU1, STU2, TOP1, TOP2, TUB1, TUB2, TUB3, TUB4, TVP38, UBC9, YCG1, YCS4, YHS7,
ZIP1, ZIP2
